# PMC10354099-41392 2023 1487 MOESM6 ESM.xlsx-Table S5 DEG List-shATF1 4 DN

Organism: Homo sapiens
Source: Enrichr library Rummagene signatures
Set type: gene sets mined from supplementary tables of open-access papers
Resource: https://rummagene.com/

Labelled down (636):
GUCY1B1, PSMD9, ABL2, OAZ1, MT2A, DTNB, TTC39C, SP6, WSB2, TBC1D22B, NELFCD, PER2, SHPK, ZNF551, KLHL5, FAM78A, GRIPAP1, MATCAP2, FAM20C, TIMM21, CHAC1, PGBD2, CTTN, CEMIP, MYADM,
FCF1, CDK16, PTN, TENM3, CMTM1, S1PR2, UBE2E3, TBL1Y, BAIAP3, SEMA7A, B4GALNT3, ZNF880, ERI1, RAB20, WBP2, VLDLR, GPRC5C, SLC7A11, TGFBI, RBFA, PTP4A2, SMAD6, EXOSC5, H4C16, CRYL1,
CCDC74A, LAMP1, RRP36, CBARP, SUV39H1, TDRP, KHSRP, RORB, NRM, CPA4, ANKAR, SLITRK5, MAGI2, HMGA1, CENPN, IER5L, RTTN, MMD, GPALPP1, SLX4, MT1X, CYSRT1, PRUNE1, H4C1, ASNS,
MAP1A, TCTN2, LRCH1, XRRA1, CCND1, NIPAL1, OLFML3, JAZF1, CAMK2N2, PSMC3IP, XPR1, GOLGA7B, AFAP1L2, VEGFA, USP6NL, SLC1A4, RUMY4, UXT, TNFRSF10D, FAM120C, FAM107B, CLCN5, HECTD3, FMNL3, CTDSPL2,
SURF2, TMOD1, SLCO4A1, SHH, METRNL, EPAS1, EGR1, SLC25A27, ZKSCAN2, STRA6, BDKRB2, FAAP24, CARD10, SCYL3, MYD88, ANXA8, IL6R, PCDHGA11, SYPL2, ZFP30, LAMA3, ALG9, SLC2A8, H4C11, APPL2,
MEF2C, ACYP1, G6PD, ZNF45, MYCBP, SRGN, ABCA5, RAB7A, CYP2S1, B3GALT5, COL6A3, STK33, SEC22B, NALCN, CANT1, ETNK2, PHGDH, EIF4E3, SDHD, ARNT2, GINS2, TMEM255B, RCBTB2, AVEN, CCNJ,
PGF, FOXO3, ZFP28, CORO1A, H4C14, FBN2, DUSP3, SERTAD2, TOX2, ZNF322, GRB7, ZNF266, COPZ1, FAXC, FAM86B1, DHRS2, MFAP3L, BMP5, PPFIA4, H4C4, POMK, H4C9, HERC3, G0S2, NFKBIE,
CCDC22, TAB3, METTL15, RNF182, PDGFA, SPTY2D1, ZNF670, COL9A3, LZTS1, CYTH4, ZNRF3, DARS2, LAPTM5, CDH24, LHX4, GNAZ, PRKCE, DSC2, PARD6A, RNF141, RASSF2, FBXL20, ERRFI1, RHOC, PDGFRB,
SLC19A2, PARD6B, INPP5A, COA3, SHISA2, CALML4, RNF152, ARHGEF5, BABAM2, ANXA8L1, ESCO2, STPG1, TMEM216, MRPS27, MCM8, METTL15P1, SLC35D1, H4C6, TRIM13, AFAP1L1, ZNF185, SCG2, ANKRD44, RUMY1, SMC1A,
GNG12, ZNF486, SLC30A3, SERTAD4, ARG2, HPCAL4, BOC, SCIN, FBLIM1, SH3BP1, H4C12, IL1RAP, GPR176, SYPL1, ARHGAP9, PLGRKT, IL17RD, HSPA5, PLEKHM3, MAP3K21, PDZK1, NIPSNAP2, RBM4, TRIB3, CXCL1,
TMOD2, DDN, CAD, SEMA6B, RARA, DBNDD1, SLC38A1, ZNF280C, JDP2, GRAMD1C, ZNF124, TMEM107, CRYZ, SBK1, PSAT1, VDR, FBXW5, PRPSAP2, LEF1, SERPINF1, DHRS13, IFT22, REEP1, PGBD1, CMTM8,
EIF2S3B, TMEM170B, RNF150, RHBDD1, IGFN1, CCDC15, NDUFA9, UBASH3B, FMNL1, BLM, GRPEL2, IER3, PRKY, WNT5B, NDUFB11, TUSC3, CROT, FLNC, RBBP7, NANOS1, SHANK3, LRATD2, DES, RFC3, SRRM3,
CCDC167, TYMS, H4C8, RRM2, CASP7, MAP2K6, SLC6A8, HSDL2, E2F3, PVR, TIGD3, HTRA3, TEX30, MAGEE1, NME1, TCF19, LRRC58, ILDR2, CDK15, INAVA, DBP, CD82, ZNF136, ARHGAP45, SCUBE3,
TMCC2, GLIS3, IQGAP2, IGFBP2, RIPOR3, MICAL2, ICA1L, H4C2, JUN, USP49, YY2, SNTB1, ADAM11, METTL22, ZNF557, MNS1, SLC29A1, RRP1, HNRNPUL2, RANBP9, SLC66A2, ALG11, ZNF562, ABCC2, TRNAU1AP,
BOLA2B, PAK1IP1, TADA1, STC2, NALF1, CHAMP1, CCDC74B, LRRC23, GPR160, H4C13, POLR3G, FAM234A, TENT4A, SNED1, CFAP20DC, CXCL3, SCARA3, SPC24, H4C3, DNM3, FOSL1, KIF11, NAB2, THSD4, ETS1,
DUSP9, VWA1, RRN3P2, EVL, RPRD1A, CRISPLD2, SLC25A30, APLP1, SLC41A3, PCED1B, BCKDK, ZNF420, EIF2S3, PAGR1, EXO5, SAMTOR, CDKN2D, PLIN4, IL1RAPL1, TBC1D19, RIMS2, CTH, LPAR5, TIMP3, TTLL1,
H4C5, BBS7, DAAM2, ARHGAP1, PDZK1P1, LRRC75A, CD33, POGLUT2, ASAP3, ERMP1, ZBTB46, H4C15, AMER1, GAS6, ZNF22, SNX22, ABITRAM, ALG10, MTMR6, CS, LYPD3, WDR45, PPP1R35, USP37, FHDC1,
CERKL, TNFRSF10C, GPR19, FAM234B, DAZAP2, LMX1B, MVB12B, KIF21B, NEIL2, CHPT1, COL4A2, RASSF5, DRAM1, FAM110B, CDC42BPA, CFAP298, JPH2, SLC39A1, SDR42E1, IL13RA2, TMEM254, ELOF1, LRRIQ1, GABPB2, POLA1,
ANAPC10, KDM5C, SKA3, LTA4H, CNIH2, TMEM81, ANKRD13A, PARP11, PABPC4L, TANGO2, ADAM8, PCBP3, CASZ1, RPGR, NEK7, SPRY4, ZBTB26, NPEPPS, TMEM123, NCK2, ZNF506, MRPS17, FERMT2, EFHD1, LCP1,
PRKX, ASTE1, APOO, SLC16A10, PDE4B, SLC35G1, SPAG16, PARD6G, MRPS18A, APEX2, ZNF561, PRPS2, DLGAP4, VIPR1, RFX2, H1-0, RRN3, PRKAR2B, TP73, CD83, PCDHB2, LRBA, DPF3, S100A3, ATF1,
ENOX1, RUMY2, ZNF878, ICOSLG, TMC8, MNMIP1, NUP160, ZNF493, SIGLEC6, GDAP1, MAP6D1, ENO2, EMILIN2, ZNF790, KRT86, MNX1, FAM86B2, CXCL2, ZNF722, TFAP2C, DDB2, LPL, ZNF365, TMEM63B, TMEM117,
APPL1, REPS2, TBL1X, LRIG1, HES6, ROBO4, TIMM17B, FAM167A, NME7, RUMY3, SMIM8, FOXR2, FLVCR1, ACBD7, TMEM97, ZNF679, MAFA, SAMD12, UBQLN2, ZNF609, PGM2L1, MRPS28, GALNT13, UTP14A, WWOX,
EEF2KMT, CA5B, GPR3, CEP162, PLP2, SRXN1, GSTM5, TFPT, TENT5B, SESTD1, EMP1, ALG10B, ANKRD40, PRR5L, CSF1R, ZNF566, ADGRV1, AGPAT5, SHISA3, CA9, MMAA, IL11, GPT2, GEMIN7, ELL2,
SUSD2, NAA40, SLC19A1, E2F2, DEK, UCN2, CEBPA, LMNB2, SLC7A5, TNFRSF10B, SOCS3, GEMIN8, ACSL4, GDF15, MEA1, SMAD9, RAPGEF3, CEP78, ADM, BLOC1S5, L1CAM, DDIT4, ZNF426, SNAP23, ZNF112,
PIERCE1, FAM241A, CALB2, CHAF1B, TSPAN33, PODXL, TNFRSF10A, EXOSC8, ATF7IP2, BOLA2, RUNDC3B, INHBE, MGRN1, LACC1, GALNT6, JADE3, GSTM1, LPAR1, KAT2B, UTP14C, RPA1, LHFPL2, ZNF735, SH3BP4, ZNF558,
ZNF600, KCNK2, GLYCTK, EFNB2, BTG2, EAF1, UCK1, TCF7, SLC6A19, SPATA13, CLCN4

Study: PMC10354099
